histidine decarboxylase activity
Xenopus tropicalis, Gene Ontology annotations

Catalysis of the reaction: L-histidine = histamine + CO2.

Identifier: GO:0004398
Parent terms: is a carboxy-lyase activity
Aspect: molecular function
Evidence codes: IBA biological aspect of ancestor; IEA electronic annotation

Genes annotated directly (1):
- hdc (histidine decarboxylase): enables, IEA; IBA
